Organism: Homo sapiens
Source: Enrichr library lncHUB lncRNA Co-Expression
Set type: genes whose expression correlates most with the named gene across public RNA-seq samples
Resource: https://amp.pharm.mssm.edu/lnchub/

Genes (100):
ADGRE2, AGO4, AKNA, ANKRD44, ARHGAP25, ARHGAP30, ARHGAP9, ARRDC5, ATG16L2, BIN2, BTBD18, BTK, C11orf21, C16orf54, CARD8, CBL, CCDC200, CD180, CD33, CD37, CD53, CD69, CIITA, CLEC12A, CLEC12B,
CLECL1, CNTRL, DENND3, DNAH1, DOCK2, DOCK8, DOK3, EVI2B, FLI1, FLT3, FMNL1, GAB3, GAPT, GOLGA8H, GOLGA8K, GOLGA8Q, GOLGA8R, GOLGA8T, IKZF1, INPP5D, INTS6L, IRAK3, ITGAL, JAK3, LAIR1,
LAT2, LCP1, LCP2, LINGO3, MACROH2A1, MIS18BP1, MS4A4E, MYO1F, MYO1G, NCKAP1L, NLRC3, NPIPB5, NPIPB8, NPIPB9, NUTM2G, P2RY8, PARP15, PARVG, PATL2, PEAK3, PIK3CG, PLCB2, PLEK, POU2F2, PRKCB,
PTPN6, PTPRC, RAC2, RASGRP2, RASGRP4, RCSD1, RGS18, RIPOR2, S100Z, SEC31B, SIRPB2, SNX20, SPN, SRGN, SYNE3, TEX52, TMC8, TMEM71, TRAF3IP3, TSPAN32, TSSK4, TTC24, USP15, WDFY4, ZMYM6

Set: LINC02390
